microRNA set: Hectd3
Species: Mus musculus
Database: miEAA, miRTarBase mature

microRNAs (3):
mmu-miR-199a-3p, mmu-miR-199b-3p, mmu-miR-331-3p
